Organism: Saccharomyces cerevisiae S288C
Source: Gene Ontology annotations
Aspect: molecular function
Evidence codes: IMP mutant phenotype

Genes annotated directly (1):
- MMP1 (S-methylmethionine permease MMP1): enables, IMP PMID:10497160

GO term: S-methylmethionine transmembrane transporter activity
Enables the transfer of S-methylmethionine from one side of a membrane to the other.
Identifier: GO:0000100
Synonyms: S-methylmethionine permease activity
Parent terms: is a modified amino acid transmembrane transporter activity; is a sulfur compound transmembrane transporter activity
